meiotic DNA double-strand break processing involved in reciprocal meiotic recombination
Caenorhabditis elegans, Gene Ontology annotations

The cell cycle process in which the 5' to 3' exonucleolytic resection of the DNA at the site of the break to form a 3' single-strand DNA overhang occurs resulting in double strand break formation and repair through a double Holliday junction intermediate.

Identifier: GO:0010705
Parent terms: is a meiotic DNA double-strand break processing; part of reciprocal meiotic recombination
Aspect: biological process
Evidence codes: IGI genetic interaction

Genes annotated directly (2):
- him-6 (RecQ-like DNA helicase blm-1): involved in, IGI with smc-5 PMID:27010650
- smc-5 (Structural maintenance of chromosomes protein 5): involved in, IGI with him-6 PMID:27010650
